Organism: Saccharomyces cerevisiae S288C
Source: Gene Ontology annotations
Aspect: molecular function
Evidence codes: IBA biological aspect of ancestor; IEA electronic annotation; RCA reviewed computational analysis

Genes annotated directly (4):
- ARO8: enables, RCA (part of L-methionine salvage; occurs in cytosol; has input 4-methylthio-2-oxobutanoate; has input proteinogenic amino acid; has output 2-oxo monocarboxylic acid)
- BAT1 (branched-chain-amino-acid transaminase BAT1): enables, IBA; IEA; RCA (part of branched-chain amino acid biosynthetic process; occurs in cytosol; has input 3-methyl-2-oxobutanoate; has input L-glutamate(1-); has output 2-oxoglutarate(2-)); RCA (part of branched-chain amino acid biosynthetic process; occurs in cytosol; has input 4-methyl-2-oxopentanoate; has input L-glutamate(1-); has output 2-oxoglutarate(2-)); 8 more
- BAT2 (branched-chain-amino-acid transaminase BAT2): enables, IBA; IEA; RCA (part of branched-chain amino acid biosynthetic process; occurs in cytosol; has input 3-methyl-2-oxobutanoate; has input L-glutamate(1-); has output 2-oxoglutarate(2-)); RCA (part of branched-chain amino acid biosynthetic process; occurs in cytosol; has input 4-methyl-2-oxopentanoate; has input L-glutamate(1-); has output 2-oxoglutarate(2-)); 8 more
- ARO9: enables, RCA (part of L-methionine salvage; occurs in cytosol; has input 4-methylthio-2-oxobutanoate; has input proteinogenic amino acid; has output 2-oxo monocarboxylic acid)

GO term: L-isoleucine:2-oxoglutarate transaminase activity
Catalysis of the reaction: L-isoleucine + 2-oxoglutarate = (S)-3-methyl-2-oxopentanoate + L-glutamate.
Identifier: GO:0052656
Synonyms: L-isoleucine aminotransferase activity; L-isoleucine-2-oxoglutarate transaminase activity
Parent terms: is a branched-chain-amino-acid:2-oxoglutarate transaminase activity
